GO term: endoplasmic reticulum tubular network
Species: Macaca mulatta
Database: Gene Ontology annotations
Description: A subcompartment of the endoplasmic reticulum consisting of tubules having membranes with high curvature in cross-section.
Identifier: GO:0071782
Synonyms: ER tubular network
Parent terms: is a endoplasmic reticulum subcompartment
Child terms with annotated genes: cortical endoplasmic reticulum (4); endoplasmic reticulum tubular network membrane (5)
Aspect: cellular component
Evidence codes: IBA biological aspect of ancestor; IEA electronic annotation

Genes annotated directly (4):
- RNF41 (ring finger protein 41): is active in, IBA | located in, IEA
- ZFYVE27 (zinc finger FYVE-type containing 27): is active in, IBA | part of, IEA
- PARP16 (poly(ADP-ribose) polymerase family member 16): is active in, IBA | located in, IEA
- LNPK (lunapark, ER junction formation factor): is active in, IBA | located in, IEA

Genes annotated directly: located in, IEA (9):
- ATL1 (atlastin GTPase 1)
- ATL3 (atlastin GTPase 3)
- KPNB1 (karyopherin subunit beta 1)
- RAB10 (RAB10, member RAS oncogene family)
- RAB18 (RAB18, member RAS oncogene family)
- RAB3GAP1 (RAB3 GTPase activating protein catalytic subunit 1)
- REEP5 (receptor accessory protein 5)
- RETREG3 (reticulophagy regulator family member 3)
- RTN4 (reticulon 4)

Genes annotated directly: is active in, IBA (8):
- A0A5F8AQM4
- LOC713332 (ADP-ribosylation factor-like protein 6-interacting protein 1)
- PARP8 (poly(ADP-ribose) polymerase family member 8)
- PKM (pyruvate kinase M1/2)
- REEP1 (receptor accessory protein 1)
- REEP2 (receptor accessory protein 2)
- REEP3 (receptor accessory protein 3)
- REEP4 (receptor accessory protein 4)

Further genes annotated to more specific terms (5):
- ASPH (aspartate beta-hydroxylase)
- ATL2 (atlastin GTPase 2)
- C2CD2L (C2CD2 like)
- EMD (emerin)
- STIMATE (STIM activating enhancer)
